Organism: Gallus gallus
Source: miEAA, miRBase Seed family mature

microRNAs (1):
gga-miR-7457-3p

microRNA set: CUUGGAG
